Set: ovarian endodermal sinus tumor
Species: Homo sapiens
Database: Harmonizome dataset DISEASES Text-mining Gene-Disease Association Evidence Scores
Set type: disease
Association: gene-disease associations from automated text-mining of biomedical literature
Measurement: association by text-mining

Genes (9):
AFP, KPNA2, HOXB7, SALL4, MSX2, KRT7, GPC3, GSTA1, INHA
